# limbs

Organism: Homo sapiens
Source: Harmonizome dataset GeneRIF Biological Term Annotations
Set type: biological term
Association: gene-biological term associations from literature-supported statements describing functions of genes
Measurement: association by literature curation

Genes (25):
WNT7A, FOXC2, SPAST, MECP2, GLI3, VCP, ITGA2, PON1, HGF, SERPINI1, RAB7A, MT-ND1, VAPB, ITGB3, ITGB1, FLNC, VEGFA, RAPGEF3, SLC26A2, RAPGEF4, EVC2, DDR2, EVC, KDR, DNM2
